# neuroblast proliferation

Organism: Mus musculus
Source: Gene Ontology annotations
Aspect: biological process
Evidence codes: IDA direct assay; IEA electronic annotation; IEP expression pattern; IGI genetic interaction; IMP mutant phenotype; ISO sequence orthology

The expansion of a neuroblast population by cell division. A neuroblast is any cell that will divide and give rise to a neuron.

Genes annotated directly (21):
- Ascl1 (achaete-scute family bHLH transcription factor 1): acts upstream of or within, IGI with Neurod4 (occurs in rhombomere 4 ventricular layer) PMID:15976074
- Acsl6 (acyl-CoA synthetase long-chain family member 6): acts upstream of or within, IDA PMID:12767919
- Numbl (numb-like): acts upstream of or within, IGI with Numb (occurs in nervous system) PMID:12410312
- Neurod4 (neurogenic differentiation 4): acts upstream of or within, IGI with Ascl1 (occurs in rhombomere 4 ventricular layer) PMID:15976074
- Dagla (diacylglycerol lipase, alpha): acts upstream of or within, IMP (occurs in brain subventricular zone) PMID:20147530; IMP (occurs in hippocampus) PMID:20147530
- Daglb (diacylglycerol lipase, beta): acts upstream of or within, IMP (occurs in hippocampus) PMID:20147530
- Eml1 (echinoderm microtubule associated protein like 1): involved in, IMP PMID:24859200
- Nfix (nuclear factor I/X): involved in, IMP PMID:26923583
- Racgap1 (Rac GTPase-activating protein 1): involved in, IEP PMID:10493933
- Zzef1 (zinc finger, ZZ-type with EF hand domain 1): acts upstream of or within, IMP PMID:33158444
- Hhip (Hedgehog-interacting protein): acts upstream of or within, IGI with Ptch1 (occurs in neural tube floor plate) PMID:15576403; IGI with Ptch1 (occurs in neural tube lateral wall) PMID:15576403
- Numb (NUMB endocytic adaptor protein): acts upstream of or within, IGI with Numbl (occurs in nervous system) PMID:12410312
- Id4 (inhibitor of DNA binding 4): acts upstream of or within, IMP (occurs in cerebral cortex) PMID:15882580
- Frs2 (fibroblast growth factor receptor substrate 2): acts upstream of or within, IGI with Fgf2 (occurs in telencephalon) PMID:16239343; IMP (occurs in cerebral cortex ventricular layer) PMID:16239343
- Pafah1b1 (platelet-activating factor acetylhydrolase, isoform 1b, subunit 1): acts upstream of or within, IMP PMID:12629176
- Gh (growth hormone): involved in, ISO; IEA
- Fzd9 (frizzled class receptor 9): acts upstream of or within, IMP (occurs in cerebral cortex) PMID:15930120; IMP (occurs in dentate gyrus) PMID:15930120
- Kcna1 (potassium voltage-gated channel, shaker-related subfamily, member 1): involved in, IMP PMID:17315199
- Nde1 (nudE neurodevelopment protein 1): acts upstream of or within, IMP (occurs in cerebral cortex ventricular layer) PMID:15473967
- Shh (sonic hedgehog signaling molecule): acts upstream of or within, IDA (occurs in gut) PMID:15337776
- Plxnb2 (plexin B2): involved in, IMP PMID:17554007

Further genes annotated to more specific terms (13):
Dct, Dock7, Rab10, Sox5, Akna, Ckap2l, Fgfr1, Fgf13, Tead3, Aspm, Lef1, Fgfr2, Arhgef2

Identifier: GO:0007405
Parent terms: is a neural precursor cell proliferation; part of generation of neurons
Child terms with annotated genes: neuroblast division (15)
